scleral
Homo sapiens, Harmonizome dataset GeneRIF Biological Term Annotations

Set type: biological term
Association: gene-biological term associations from literature-supported statements describing functions of genes
Measurement: association by literature curation

Genes (9):
- CHRM1 (cholinergic receptor muscarinic 1)
- CHRM5 (cholinergic receptor muscarinic 5)
- COL1A1 (collagen type I alpha 1 chain)
- FBLN1 (fibulin 1)
- MMP2 (matrix metallopeptidase 2)
- PAX6 (paired box 6)
- PRELP (proline and arginine rich end leucine rich repeat protein)
- RARB (retinoic acid receptor beta)
- THBD (thrombomodulin)
